Gene set: abnormal lung volume
Species: Mus musculus (genes given as human orthologs)
Database: Harmonizome dataset MPO Gene-Phenotype Associations
Description: anomaly in the amount of air that the lungs contain at various points of the respiratory cycle (Mammalian Phenotype Ontology, MP_0001942)
Link: http://www.informatics.jax.org/searches/Phat.cgi?id=MP:0001942
Set type: phenotype
Association: gene-phenotype associations from phenotyping studies of knockout mice
Measurement: association by various assays depending on phenotype

Genes (31):
- EYA3 (EYA transcriptional coactivator and phosphatase 3)
- HMGN5 (high mobility group nucleosome binding domain 5)
- SFTPD (surfactant protein D)
- RUNX2 (RUNX family transcription factor 2)
- APOE (apolipoprotein E)
- CISD2 (CDGSH iron sulfur domain 2)
- SFTPB (surfactant protein B)
- LEPR (leptin receptor)
- SELENON (selenoprotein N)
- PHOX2B (paired like homeobox 2B)
- HIF1AN (hypoxia inducible factor 1 subunit alpha inhibitor)
- COL2A1 (collagen type II alpha 1 chain)
- NIPAL3 (NIPA like domain containing 3)
- CFTR (CF transmembrane conductance regulator)
- CHRNB2 (cholinergic receptor nicotinic beta 2 subunit)
- PITX3 (paired like homeodomain 3)
- HOPX (HOP homeobox)
- KL (klotho)
- EDN2 (endothelin 2)
- ACHE (acetylcholinesterase (Yt blood group))
- PHOX2A (paired like homeobox 2A)
- ATP7A (ATPase copper transporting alpha)
- DERL2 (derlin 2)
- FBN1 (fibrillin 1)
- HMOX2 (heme oxygenase 2)
- BLOC1S6 (biogenesis of lysosomal organelles complex 1 subunit 6)
- FUT8 (fucosyltransferase 8)
- RAB38 (RAB38, member RAS oncogene family)
- NOS1 (nitric oxide synthase 1)
- EGLN1 (egl-9 family hypoxia inducible factor 1)
- DRD2 (dopamine receptor D2)
